microRNA set: response to estradiol (GO:0032355)
Species: Homo sapiens
Database: miEAA, GO Annotations indirect mature

microRNAs (300):
hsa-miR-20b-5p, hsa-miR-767-5p, hsa-miR-28-3p, hsa-miR-548j-3p, hsa-miR-211-5p, hsa-miR-4715-3p, hsa-miR-3926, hsa-miR-4768-5p, hsa-miR-320a-3p, hsa-miR-3148, hsa-miR-20a-5p, hsa-miR-1290, hsa-miR-7108-5p, hsa-miR-6835-3p, hsa-miR-607, hsa-miR-519c-3p, hsa-miR-4516, hsa-miR-22-3p, hsa-miR-146a-5p, hsa-miR-30d-5p, hsa-miR-375-3p, hsa-miR-223-3p, hsa-miR-5003-3p, hsa-miR-200a-3p, hsa-miR-7515,
hsa-miR-450b-5p, hsa-miR-155-5p, hsa-miR-93-3p, hsa-miR-6757-3p, hsa-miR-424-5p, hsa-miR-520g-3p, hsa-miR-26b-3p, hsa-miR-891a-3p, hsa-miR-6864-3p, hsa-miR-548ae-3p, hsa-miR-6734-5p, hsa-miR-4433a-3p, hsa-miR-6858-3p, hsa-miR-8062, hsa-miR-4290, hsa-miR-34b-5p, hsa-miR-548ay-3p, hsa-miR-3672, hsa-miR-7855-5p, hsa-miR-6860, hsa-miR-3144-3p, hsa-miR-214-3p, hsa-miR-5010-3p, hsa-miR-124-3p, hsa-miR-8485,
hsa-miR-6891-5p, hsa-miR-2113, hsa-miR-7977, hsa-miR-4804-3p, hsa-miR-548z, hsa-miR-193b-3p, hsa-miR-21-3p, hsa-miR-8055, hsa-miR-4284, hsa-miR-3680-3p, hsa-miR-548l, hsa-miR-4709-3p, hsa-miR-1178-3p, hsa-miR-4668-5p, hsa-miR-548bb-3p, hsa-miR-5581-3p, hsa-miR-30a-5p, hsa-miR-221-3p, hsa-miR-4685-5p, hsa-miR-30c-5p, hsa-miR-17-5p, hsa-miR-4671-3p, hsa-miR-196a-5p, hsa-miR-7110-3p, hsa-miR-335-5p,
hsa-miR-454-3p, hsa-miR-192-5p, hsa-miR-922, hsa-miR-6738-5p, hsa-miR-6872-3p, hsa-miR-6809-3p, hsa-miR-93-5p, hsa-miR-18a-5p, hsa-miR-548ac, hsa-miR-6834-5p, hsa-miR-370-5p, hsa-miR-4762-5p, hsa-miR-7151-3p, hsa-miR-302d-3p, hsa-miR-519a-3p, hsa-miR-323a-3p, hsa-miR-16-5p, hsa-miR-3668, hsa-miR-15b-5p, hsa-miR-5681a, hsa-miR-185-5p, hsa-miR-30e-5p, hsa-miR-340-5p, hsa-miR-106a-5p, hsa-miR-1229-3p,
hsa-miR-6754-5p, hsa-miR-4434, hsa-miR-4270, hsa-miR-6878-5p, hsa-miR-200a-5p, hsa-miR-519d-3p, hsa-miR-4438, hsa-miR-145-5p, hsa-miR-6845-3p, hsa-miR-92a-3p, hsa-miR-9-5p, hsa-miR-4441, hsa-miR-675-5p, hsa-miR-1910-5p, hsa-miR-30b-5p, hsa-miR-19b-3p, hsa-miR-365b-5p, hsa-miR-301a-3p, hsa-miR-122b-5p, hsa-miR-337-3p, hsa-miR-663a, hsa-miR-744-5p, hsa-miR-324-3p, hsa-miR-7113-5p, hsa-miR-106b-3p,
hsa-miR-19a-3p, hsa-miR-101-3p, hsa-miR-1285-3p, hsa-miR-1288-5p, hsa-miR-106b-5p, hsa-miR-3154, hsa-miR-625-5p, hsa-miR-4294, hsa-miR-5189-5p, hsa-miR-4278, hsa-miR-4266, hsa-miR-6762-3p, hsa-miR-590-5p, hsa-miR-335-3p, hsa-miR-526b-5p, hsa-miR-6890-3p, hsa-miR-7158-5p, hsa-miR-877-3p, hsa-miR-372-3p, hsa-miR-548aq-3p, hsa-miR-3187-5p, hsa-miR-548x-3p, hsa-miR-6879-3p, hsa-miR-548ah-3p, hsa-miR-34c-3p,
hsa-miR-215-5p, hsa-miR-138-2-3p, hsa-miR-520c-3p, hsa-miR-548d-3p, hsa-miR-4295, hsa-miR-548h-3p, hsa-miR-373-3p, hsa-miR-1914-3p, hsa-miR-1181, hsa-miR-6875-3p, hsa-miR-6833-3p, hsa-miR-410-5p, hsa-miR-574-3p, hsa-let-7e-5p, hsa-miR-130a-3p, hsa-miR-758-5p, hsa-miR-4789-3p, hsa-miR-302e, hsa-miR-182-3p, hsa-miR-422a, hsa-miR-215-3p, hsa-miR-34a-5p, hsa-miR-181a-5p, hsa-miR-520e-3p, hsa-miR-564,
hsa-miR-29b-1-5p, hsa-miR-331-3p, hsa-miR-4264, hsa-miR-194-5p, hsa-miR-302b-3p, hsa-miR-100-5p, hsa-miR-7852-3p, hsa-miR-34a-3p, hsa-miR-371b-3p, hsa-miR-7-5p, hsa-miR-3064-3p, hsa-miR-370-3p, hsa-miR-183-3p, hsa-miR-3184-5p, hsa-miR-5589-3p, hsa-miR-4765, hsa-miR-122-5p, hsa-miR-6770-5p, hsa-miR-548at-3p, hsa-miR-26a-5p, hsa-miR-6871-3p, hsa-miR-519b-3p, hsa-miR-3199, hsa-miR-3121-5p, hsa-miR-4485-5p,
hsa-miR-342-3p, hsa-miR-1234-3p, hsa-miR-4768-3p, hsa-let-7a-5p, hsa-miR-1193, hsa-miR-5582-3p, hsa-miR-874-3p, hsa-miR-3162-3p, hsa-miR-593-3p, hsa-miR-4716-3p, hsa-miR-506-5p, hsa-miR-6789-3p, hsa-miR-28-5p, hsa-miR-3973, hsa-miR-1226-5p, hsa-miR-618, hsa-miR-29b-3p, hsa-miR-7849-3p, hsa-miR-624-3p, hsa-miR-6794-5p, hsa-miR-875-5p, hsa-miR-885-5p, hsa-miR-222-3p, hsa-miR-520a-3p, hsa-miR-520h,
hsa-miR-5703, hsa-miR-26b-5p, hsa-miR-148a-3p, hsa-miR-206, hsa-miR-520d-3p, hsa-miR-4275, hsa-miR-3157-3p, hsa-miR-125b-5p, hsa-miR-4428, hsa-miR-423-5p, hsa-miR-18b-5p, hsa-miR-4720-3p, hsa-miR-500b-3p, hsa-miR-125a-5p, hsa-miR-150-5p, hsa-miR-584-5p, hsa-miR-612, hsa-miR-130b-3p, hsa-miR-6073, hsa-miR-548e-5p, hsa-miR-496, hsa-miR-150-3p, hsa-miR-8052, hsa-miR-1281, hsa-miR-6805-5p,
hsa-miR-383-3p, hsa-miR-3666, hsa-miR-4797-3p, hsa-miR-4684-5p, hsa-miR-23a-3p, hsa-miR-4779, hsa-miR-6760-5p, hsa-miR-3688-5p, hsa-miR-4778-3p, hsa-miR-24-3p, hsa-miR-134-5p, hsa-miR-507, hsa-miR-6773-3p, hsa-let-7c-5p, hsa-miR-21-5p, hsa-miR-766-5p, hsa-miR-548am-3p, hsa-miR-544a, hsa-miR-142-3p, hsa-miR-129-5p, hsa-miR-218-2-3p, hsa-miR-512-5p, hsa-miR-520b-3p, hsa-miR-2276-3p, hsa-miR-1304-3p,
hsa-miR-6778-3p, hsa-miR-124-5p, hsa-miR-4474-3p, hsa-miR-548aj-3p, hsa-miR-532-3p, hsa-miR-144-3p, hsa-miR-4255, hsa-miR-365a-5p, hsa-miR-4422, hsa-miR-302a-3p, hsa-miR-633, hsa-miR-301b-3p, hsa-miR-6807-5p, hsa-miR-548n, hsa-miR-6837-5p, hsa-miR-3173-3p, hsa-miR-6732-5p, hsa-miR-1226-3p, hsa-miR-500a-3p, hsa-miR-4695-5p, hsa-miR-302c-3p, hsa-miR-5586-3p, hsa-miR-557, hsa-miR-5194, hsa-miR-23b-3p
